GO term: NADP+ binding
Species: Sus scrofa
Database: Gene Ontology annotations
Description: Binding to the oxidized form, NADP+, of nicotinamide-adenine dinucleotide phosphate, a coenzyme involved in many redox and biosynthetic reactions.
Identifier: GO:0070401
Synonyms: NADP (oxidized) binding; oxidized NADP binding; oxidized nicotinamide adenine dinucleotide phosphate binding
Parent terms: is a anion binding; is a NADP binding
Aspect: molecular function
Evidence codes: IEA electronic annotation; ISS sequence or structural similarity

Genes annotated directly (2):
- GMDS (GDP-mannose 4,6-dehydratase): enables, ISS
- ME3 (malic enzyme 3): enables, IEA
